# T Helper1 (Th1) cell:Undefined

Organism: Homo sapiens
Source: Enrichr library CellMarker Augmented 2021
Set type: marker genes of a cell type
Resource: http://biocc.hrbmu.edu.cn/CellMarker/

Genes (26):
CCR1 CCR5 CD4 CSF2 CXCR3 CXCR6 DPP4 HAVCR2 IFNG IFNGR1 IL12RB1 IL12RB2 IL18 IL18R1 IL18RAP IL2 IL27 KLRD1 LTA LTBR STAT1 STAT4 STAT6 TBX21 TNF
TNFSF11
